# positive regulation of protein ubiquitination

Organism: Danio rerio
Source: Gene Ontology annotations
Aspect: biological process
Evidence codes: IBA biological aspect of ancestor; IPI physical interaction; ISS sequence or structural similarity

Any process that activates or increases the frequency, rate or extent of the addition of ubiquitin groups to a protein.

Genes annotated directly (8):
- fanci (FA complementation group I): involved in, IBA
- inavaa (innate immunity activator a): involved in, IBA
- klhl40a (kelch like family member 40a): involved in, ISS
- klhl40b (kelch like family member 40b): involved in, ISS
- mib1 (MIB E3 ubiquitin protein ligase 1): acts upstream of or within, IPI with hif1an PMID:24714733; IPI with zranb1b PMID:24714733
- ndfip1l (Nedd4 family interacting protein 1, like): involved in, IBA
- phf23a (PHD finger protein 23a): involved in, ISS; IBA
- phf23b (PHD finger protein 23b): involved in, ISS; IBA

Further genes annotated to more specific terms (2):
pef1, ube2s

Identifier: GO:0031398
Synonyms: up regulation of protein ubiquitination; up-regulation of protein ubiquitination; upregulation of protein ubiquitination
Parent terms: is a regulation of protein ubiquitination; is a positive regulation of protein modification by small protein conjugation or removal
Regulates: positively regulates protein ubiquitination
Child terms with annotated genes: positive regulation of ubiquitin-protein transferase activity (1); positive regulation of protein monoubiquitination (1)
